# Cicatrix

Organism: Rattus norvegicus
Source: Rat Genome Database disease ontology annotations
Evidence codes: IDA direct assay; IMP mutant phenotype; ISO sequence orthology

The fibrous tissue that replaces normal tissue during the process of WOUND HEALING.

Genes annotated directly (5):
- Col7a1 (collagen type VII alpha 1 chain): ISO from ClinVar PMID:12787275
- Mir494 (microRNA 494): ameliorates, ISO PMID:31069607
- Mmp9 (matrix metallopeptidase 9): treatment, IDA PMID:23076999
- Phip (PHIP subunit of CUL4-Ring ligase complex): ISO from ClinVar PMID:25741868
- Smad4 (SMAD family member 4): treatment, IMP PMID:21255090

Further genes annotated to more specific terms (54):
Crabp1, Nedd4, Flna, Asah1, Col1a1, Smad3, Myl6b, Pfn1, Prdx1, Cyp19a1, S100a9, Clic1, Tagln, Ddr2, S100a8, Pdgfrb, Col5a2, Col5a1, Capg, Mif, Lgals1, Aspn, Egr1, Notch4, Agpat5,
S100a10, Sdha, Serpinb5, Tpm1, Hbb-bs, Sfn, Ezh2, Alb, Notch1, Actrt2, Kmt2a, Serpinf1, Il17f, Foxl2, Eif5a, Fgg, S100a4, Fth1, Col3a1, Mydgf, Prdx2, Ccl5, Ftl1, Hes1, Serpine1,
Tpsb2, Col6a1, Ran, Arhgdia

Identifier: DOID:9004739
Synonyms: Cicatrization; Scar; Scarring; Scars
Parent terms: is a Fibrosis
Child terms with annotated genes: Keloid (43); Hypertrophic Cicatrix (5); Tissue Adhesions (7)
